Gene set: cis-Golgi network membrane
Species: Homo sapiens
Database: Harmonizome dataset GO Cellular Component Annotations 2023
Description: The lipid bilayer surrounding any of the compartments that make up the cis-Golgi network. (Gene Ontology, GO_0033106)
Link: http://amigo.geneontology.org/amigo/term/GO:0033106
Set type: cellular component
Association: gene-cellular component associations from curated gene annotations
Measurement: association by literature curation

Genes (8):
- ATP2C1 (ATPase secretory pathway Ca2+ transporting 1)
- BOK (BCL2 family apoptosis regulator BOK)
- GPR108 (G protein-coupled receptor 108)
- HLA-G (major histocompatibility complex, class I, G)
- PMEL (premelanosome protein)
- RNF183 (ring finger protein 183)
- TRAPPC3 (trafficking protein particle complex subunit 3)
- TRAPPC3L (trafficking protein particle complex subunit 3L)
